Organism: Xenopus laevis
Source: Gene Ontology annotations
Aspect: molecular function
Evidence codes: IEA electronic annotation

Genes annotated directly: enables, IEA (4):
gdi1.L, gdi1.S, gdi2.L, gdi2.S

GO term: Rab GDP-dissociation inhibitor activity
Prevents the dissociation of GDP from the small GTPase Rab, thereby preventing GTP from binding.
Identifier: GO:0005093
Parent terms: is a GDP-dissociation inhibitor activity
